Organism: Xenopus laevis
Source: Alliance of Genome Resources disease annotations
Evidence codes: IEA electronic annotation

Associated genes (14):
- cyp2j2.L (cytochrome P450 family 2 subfamily J member 2 L homeolog): implicated via orthology, IEA based on CYP2J2 (Hsa)
- epo.S (erythropoietin S homeolog): implicated via orthology, IEA based on EPO (Hsa)
- crp.4.L (C-reactive protein, pentraxin-related, gene 4 L homeolog): implicated via orthology, IEA based on CRP (Hsa)
- mmp1.S (matrix metallopeptidase 1 S homeolog): implicated via orthology, IEA based on MMP1 (Hsa)
- adam17.L (ADAM metallopeptidase domain 17 L homeolog): marker via orthology, IEA based on ADAM17 (Hsa)
- ace.L (angiotensin I converting enzyme L homeolog): marker via orthology, IEA based on ACE (Hsa)
- crp.2.L (C-reactive protein, pentraxin-related, gene 2 L homeolog): implicated via orthology, IEA based on CRP (Hsa)
- crp.2.S (C-reactive protein, pentraxin-related, gene 2 S homeolog): implicated via orthology, IEA based on CRP (Hsa)
- mmp1.L (matrix metallopeptidase 1 L homeolog): implicated via orthology, IEA based on MMP1 (Hsa)
- gfer.L (growth factor, augmenter of liver regeneration L homeolog): implicated via orthology, IEA based on GFER (Hsa)
- cybb.L (cytochrome b-245, beta polypeptide L homeolog): marker via orthology, IEA based on CYBB (Hsa)
- adam17.S (ADAM metallopeptidase domain 17 S homeolog): marker via orthology, IEA based on ADAM17 (Hsa)
- epo.L (erythropoietin L homeolog): implicated via orthology, IEA based on EPO (Hsa)
- crp.L (C-reactive protein, pentraxin-related L homeolog): implicated via orthology, IEA based on CRP (Hsa)

Further genes annotated to more specific terms (40):
- actn4.L (actinin alpha 4 L homeolog)
- actn4.S (actinin alpha 4 S homeolog)
- anxa5.L (annexin A5 L homeolog)
- anxa5.S (annexin A5 S homeolog)
- cd2ap.L (CD2-associated protein L homeolog)
- cd2ap.S (CD2-associated protein S homeolog)
- crb2.L (crumbs 2, cell polarity complex component L homeolog)
- crb2.S (crumbs 2, cell polarity complex component S homeolog)
- hbegf.L (heparin-binding EGF-like growth factor L homeolog)
- hbegf.S (heparin-binding EGF-like growth factor S homeolog)
- hspb1.L (heat shock protein family B (small) member 1 L homeolog)
- hspb1.S (heat shock protein family B (small) member 1 S homeolog)
- inf2.L (inverted formin, FH2 and WH2 domain containing L homeolog)
- inf2.S (inverted formin, FH2 and WH2 domain containing S homeolog)
- myo1e.2.L (myosin IE, gene 2 L homeolog)
- myo1e.L (myosin IE, gene 1 L homeolog)
- myo1e.S (myosin IE, gene 1 S homeolog)
- nphs2.L (NPHS2 podocin L homeolog)
- nphs2.S (NPHS2 podocin S homeolog)
- nr3c1.L (nuclear receptor subfamily 3 group C member 1 L homeolog)
- nr3c1.S (nuclear receptor subfamily 3 group C member 1 S homeolog)
- pax2.L (paired box 2 L homeolog)
- pax2.S (paired box 2 S homeolog)
- pla2g7.L (phospholipase A2 group VII L homeolog)
- plce1.L (phospholipase C epsilon 1 L homeolog)
- plce1.S (phospholipase C epsilon 1 S homeolog)
- ppp3ca.L (protein phosphatase 3, catalytic subunit, alpha isozyme L homeolog)
- ppp3ca.S (protein phosphatase 3, catalytic subunit, alpha isozyme S homeolog)
- ppp3cb.L (protein phosphatase 3, catalytic subunit, beta isozyme L homeolog)
- ppp3cb.S (protein phosphatase 3, catalytic subunit, beta isozyme S homeolog)
- rap1gap.L (RAP1 GTPase activating protein L homeolog)
- rap1gap.S (RAP1 GTPase activating protein S homeolog)
- shh.L (sonic hedgehog L homeolog)
- shh.S (sonic hedgehog S homeolog)
- tmem63c.L (transmembrane protein 63C L homeolog)
- trim8.L (tripartite motif containing 8 L homeolog)
- trim8.S (tripartite motif containing 8 S homeolog)
- trpc6.L (transient receptor potential cation channel, subfamily C, member 6 L homeolog)
- trpc6.S (transient receptor potential cation channel, subfamily C, member 6 S homeolog)
- vwf.L (von Willebrand factor L homeolog)

Disease: renal fibrosis
A kidney disease that is characterized by progressive detrimental connective tissue deposition of the kidney parenchyma leading to deterioration of renal function.
Identifier: DOID:0050855
Synonyms: kidney fibrosis
Parent terms: is a kidney disease; is a Fibrosis
Child terms with annotated genes: glomerulosclerosis (40)
